GO term: DNA-dependent protein kinase activity
Species: Gallus gallus
Database: Gene Ontology annotations
Description: DNA dependent catalysis of the reaction: ATP + a protein = ADP + a phosphoprotein.
Identifier: GO:0004677
Parent terms: is a protein serine/threonine kinase activity
Aspect: molecular function
Evidence codes: IEA electronic annotation

Genes annotated directly (2):
- ATM (ATM serine/threonine kinase): enables, IEA
- PRKDC (protein kinase, DNA-activated, catalytic polypeptide): enables, IEA
